# cell-cell junction assembly (GO:0007043)

Organism: Caenorhabditis elegans
Source: WormEnrichr library GO Biological Process AutoRIF
Set type: genes linked to the term through PubMed papers that mention both

Genes (82):
lin-26, skr-1, nlg-1, itr-1, igdb-2, unc-77, elks-1, egl-20, syg-2, lin-2, pat-3, nca-2, rme-1, act-5, fsn-1, dlk-1, ajm-1, supr-1, ceh-12, rpm-1, unc-6, unc-97, unc-40, mec-2, syd-2,
tba-1, lin-10, ifo-1, alfa-1, ulp-2, wve-1, tbb-2, syd-1, hmp-1, erm-1, vab-9, cpi-1, atg-9, egl-19, ykt-6, ess-2, dlg-1, tom-1, ceh-28, maco-1, ifb-2, unc-10, sel-10, madd-4, glr-2,
dsh-1, nab-1, smo-1, mig-1, lin-17, let-413, hmr-1, mom-5, cdk-1, unc-3, che-14, ifc-2, hmp-2, glr-1, syg-1, unc-11, nra-2, clec-38, lin-44, B0280.11, ipp-5, cyy-1, sma-1, puf-9, par-3,
lig-4, nra-4, skp-1, unc-5, ulp-1, rsy-1, unc-4
